Curated Gene Ontology annotations of one organism (part 10 of 10)
Evidence codes: EXP inferred from experiment; IC inferred by curator; IDA direct assay; IEP expression pattern; IGC genomic context; IGI genetic interaction; IMP mutant phenotype; IPI physical interaction; ISA sequence alignment; ISM sequence model; ISO sequence orthology; ISS sequence or structural similarity; NAS non-traceable author statement; ND no data; RCA reviewed computational analysis; TAS traceable author statement

spindle microtubule (cellular component, GO:0005876)
- benA: located in, IDA PMID:6381507
- uncA: NOT located in, IDA PMID:19037104
- nimA: colocalizes with, IDA PMID:10975520
- kipB: located in, IDA PMID:15189985
- alpA: located in, IDA PMID:17237365

spindle midzone (cellular component, GO:0051233)
- ANIA_02886: located in, IDA PMID:21392133
- kipA: located in, IDA PMID:15563609; located in, IDA PMID:21392133

spindle pole body (cellular component, GO:0005816)
- ANIA_03213 (Uncharacterized protein): colocalizes with, IDA PMID:18390647
- ANIA_02176: located in, IDA PMID:19861490
- nudF: located in, IDA PMID:15930134; colocalizes with, IDA PMID:18390647
- ANIA_04596: located in, IDA PMID:19019988
- ANIA_01005: located in, IDA PMID:19861490
- ANIA_05873: located in, IDA PMID:19861490
- ANIA_08751: located in, IDA PMID:16624915
- plkA: located in, IDA PMID:15659171
- ANIA_04417: located in, IDA PMID:16987955; colocalizes with, IDA PMID:19019988
- nudC: colocalizes with, IDA PMID:18390647
- nimX: located in, IDA PMID:24599037
- ANIA_02773: colocalizes with, IDA PMID:19019988
- alpA: located in, IDA PMID:17237365
- kipA: located in, IDA PMID:15563609
- ANIA_11166 (Uncharacterized protein): located in, IDA PMID:12925754
- ANIA_02965 (CDC20/Fizzy WD40 domain-containing protein): colocalizes with, IDA PMID:22927465
- mipA: located in, IDA PMID:15930134; located in, IDA PMID:2194669; located in, IMP PMID:2194669
- ANIA_08244: located in, IMP PMID:10821171
- bimG: located in, IDA PMID:12207691
- ANIA_08120: located in, IDA PMID:19861490

spitzenkorper (cellular component, GO:0031521)
- ANIA_06112 (Phospholipid-transporting ATPase): part of, IDA PMID:28034798
- ANIA_04281: part of, IDA PMID:23714354
- teaR: part of, IDA PMID:18003978
- ANIA_08862: part of, IDA PMID:22359575
- teaA: part of, IDA PMID:18003978

spore wall (cellular component, GO:0031160)
- dewB: located in, EXP PMID:24722460
- ANIA_07735 (Expansin-like EG45 domain-containing protein): located in, IDA PMID:18406638
- dewE: located in, EXP PMID:24722460
- rodA: located in, IDA PMID:15691953; located in, EXP PMID:2065971
- dewD: located in, EXP PMID:24722460
- dewC: located in, EXP PMID:24722460
- dewA: located in, IDA PMID:7651135; located in, EXP PMID:24722460
- treA: located in, IDA PMID:9140977

tubulin complex (cellular component, GO:0045298)
- benA: part of, ISO PMID:2959591
- tubA: part of, IGI with AspGD:ASPL0000060381 PMID:378391
- tubC: part of, ISO PMID:2959591

vacuolar membrane (cellular component, GO:0005774)
- avaA: located in, IDA PMID:22456509
- acvA: located in, ISS; is active in, ISS
- acpA: located in, ISS
- atg8: located in, ISS
- AN10522 (Vacuolar membrane protease): located in, ISS

vacuole (cellular component, GO:0005773)
- ecm14: located in, ISS
- ANIA_05860: located in, IDA PMID:16418173

Organism: Aspergillus nidulans FGSC A4
